Relations of Saccharomyces cerevisiae TAF12 in curated interaction databases, through Pathway Commons

TAF12 interacts with ADA2 (IntAct/BioGRID) [PMID 9674426, 10611242, 12052880, 12186975, 12419236, 12446794 and 13 more]; ADH1 (IntAct/BioGRID) [PMID 21734642]; CCR4 (BioGRID) [PMID 29158339]; CCT8 (IntAct) [PMID 19536198]; CCZ1 (IntAct/BioGRID) [PMID 21734642]; CHD1 (BioGRID) [PMID 15647753]; CNA1 (IntAct/BioGRID) [PMID 21734642]; DSN1 (BioGRID) [PMID 21107429]; EAF1 (IntAct) [PMID 16429126]; ELF1 (IntAct/BioGRID) [PMID 21734642]; HAP2 (IntAct) [PMID 21179020]; IMD3 (IntAct) [PMID 16429126]; INO80 (BioGRID) [PMID 12052880]; MED1 (IntAct) [PMID 16429126]; MED4 (IntAct/BioGRID) [PMID 16429126]; MED6 (IntAct) [PMID 16429126]; MRPL22 (IntAct) [PMID 21734642]; NAB2 (BioGRID) [PMID 19840948]; NOP58 (IntAct/BioGRID) [PMID 21734642]; ORC1 (BioGRID) [PMID 20595233]; RPF2 (IntAct/BioGRID) [PMID 21926967]; RPL30 (IntAct/BioGRID) [PMID 21734642]; RRN3 (BioGRID) [PMID 12015311]; SAE2 (IntAct/BioGRID) [PMID 21734642]; SGF29 (IntAct/BioGRID) [PMID 12052880, 15506919, 16429126, 16554755, 21734642, 24307402 and 1 more].
TAF12 interacts with SSA1 (IntAct) [PMID 19536198, 21734642]; SSA2 (IntAct) [PMID 19536198]; TAF1 (IntAct/BioGRID) [PMID 8962109, 10611242, 10751405, 10788514, 11158301, 11585915 and 10 more]; TAF10 (IntAct/BioGRID) [PMID 7667272, 9674426, 10788514, 11533254, 11805826, 11940675 and 12 more]; TAF11 (IntAct/BioGRID) [PMID 10788514, 12052880, 12138208, 15060133, 16429126, 16554755 and 2 more]; TAF13 (IntAct/BioGRID) [PMID 10788514, 11805826, 12052880, 12138208, 15448131, 16429126 and 2 more]; TAF2 (IntAct/BioGRID) [PMID 10788514, 12052880, 12138208, 16429126, 21734642]; TAF3 (IntAct/BioGRID) [PMID 10788514, 12052880, 12138208, 16429126, 16554755, 21734642]; TAF4 (IntAct/BioGRID) [PMID 7667272, 10788514, 11473260, 12052880, 12138208, 12237303 and 7 more]; TAF5 (IntAct/BioGRID) [PMID 9674426, 9844640, 10751405, 10788514, 11585915, 11805826 and 9 more]; TAF6 (IntAct/BioGRID) [PMID 9674426, 10611242, 10788514, 11473260, 11777910, 11805826 and 13 more]; TAF7 (IntAct/BioGRID) [PMID 10788514, 12052880, 12138208, 12840001, 16429126, 16554755 and 1 more]; TAF8 (IntAct/BioGRID) [PMID 10788514, 12052880, 12138208, 12840001, 16429126, 21734642]; TAF9 (IntAct/BioGRID) [PMID 9674426, 9885573, 10788514, 11473260, 12052880, 12138208 and 10 more]; TCP1 (IntAct) [PMID 21734642]; TIF1 (IntAct/BioGRID) [PMID 21734642]; TRA1 (IntAct/BioGRID) [PMID 12052880, 12297514, 12446794, 15506919, 15831453, 16429126 and 6 more]; YAP1 (IntAct) [PMID 16429126].
TAF12 is in a complex with ADA2 (IntAct) [PMID 10422263, 12186975, 14681455, 14718168, 15260971, 15647753 and 1 more]; CHD1 (IntAct) [PMID 10422263, 12186975, 14681455, 14718168, 15260971, 15647753 and 1 more]; SGF29 (IntAct) [PMID 10422263, 12186975, 14681455, 14718168, 15260971, 15647753]; TAF1 (IntAct) [PMID 12093743, 14681455]; TAF10 (IntAct) [PMID 10422263, 12093743, 12186975, 14681455, 14718168, 15260971 and 2 more]; TAF11 (IntAct) [PMID 12093743, 14681455]; TAF13 (IntAct) [PMID 12093743, 14681455]; TAF2 (IntAct) [PMID 12093743, 14681455]; TAF3 (IntAct) [PMID 12093743, 14681455]; TAF4 (IntAct) [PMID 12093743, 14681455]; TAF5 (IntAct) [PMID 10422263, 12093743, 12186975, 14681455, 14718168, 15260971 and 2 more]; TAF6 (IntAct) [PMID 10422263, 12093743, 12186975, 14681455, 14718168, 15260971 and 2 more]; TAF7 (IntAct) [PMID 12093743, 14681455]; TAF8 (IntAct) [PMID 12093743, 14681455]; TAF9 (IntAct) [PMID 10422263, 12093743, 12186975, 14681455, 14718168, 15260971 and 2 more]; TRA1 (IntAct) [PMID 10422263, 12186975, 14681455, 14718168, 15260971, 15647753 and 1 more].